VD10
Caenorhabditis elegans, Alliance of Genome Resources curated wild-type expression

Ventral cord motor neuron, innervates ventral body muscles, probably reciprocal inhibitor

Identifier: WBbt:0004591
Parent terms: is a ventral cord neuron; is a VD neuron

Genes expressed here (35):
- alr-1 (Homeobox ARX homolog alr-1): (L4 larva Ce, in situ reporter) PMID:32814896
- ced-10 (Ras-related protein ced-10): (Nematoda Life Stage, in situ reporter) PMID:11714673
- ceh-100 (Homeobox domain-containing protein): (L4 larva Ce, expression assay) PMID:32814896
- ceh-13 (Homeobox protein ceh-13): (L4 larva Ce, in situ reporter) PMID:32814896
- ceh-18 (Homeobox protein ceh-18;POU domain protein): (L4 larva Ce, in situ reporter) PMID:32814896
- ceh-20 (Homeobox protein ceh-20): (L4 larva Ce, expression assay) PMID:32814896
- ceh-21 (Homeobox protein ceh-21): (L4 larva Ce, in situ reporter) PMID:32814896
- ceh-30 (Homeobox protein ceh-30): (L4 larva Ce, in situ reporter) PMID:32814896
- ceh-38 (Homeobox protein ceh-38;One cut domain family member): (L4 larva Ce, in situ reporter) PMID:32814896
- ceh-39 (Homeobox protein ceh-39): (L4 larva Ce, in situ reporter) PMID:32814896
- ceh-41 (Homeobox domain-containing protein): (L4 larva Ce, in situ reporter) PMID:32814896
- ceh-44 (Homeobox protein cut-like ceh-44): (L4 larva Ce, expression assay) PMID:32814896
- ceh-48 (One cut domain family member): (L4 larva Ce, in situ reporter) PMID:32814896
- ceh-58 (Homeobox domain-containing protein): (L4 larva Ce, expression assay) PMID:32814896
- ceh-74 (Homeobox domain-containing protein): (L4 larva Ce, in situ reporter) PMID:32814896
- ceh-82 (Homeobox domain-containing protein): (L4 larva Ce, in situ reporter) PMID:32814896
- ceh-88 (Homeobox domain-containing protein): (L4 larva Ce, in situ reporter) PMID:32814896
- ceh-89 (Homeodomain-only protein): (L4 larva Ce, expression assay) PMID:32814896
- dop-3 (Dopamine receptor 3): (Nematoda Life Stage, in situ reporter) PMID:33378642
- dve-1 (Homeobox protein dve-1): (L4 larva Ce, in situ reporter) PMID:32814896
- flp-3 (TPLGTMRF-amide): (dauer larva Ce, in situ reporter) PMID:33378642
- ina-1 (Integrin alpha ina-1): (L4 larva Ce, in situ reporter) PMID:31461926
- kin-20 (Casein kinase I isoform delta): (L2 larva Ce, in situ reporter) PMID:31910362; (L1 larva Ce, in situ reporter) PMID:31910362
- lin-39 (Homeobox protein lin-39): (Nematoda Life Stage, in situ reporter) PMID:35226663; (Nematoda Life Stage, expression assay) PMID:31902393; 1 more
- lin-41 (Protein lin-41): (Nematoda Life Stage, expression assay) PMID:35622497
- mab-5 (Homeobox protein mab-5): (Nematoda Life Stage, in situ reporter) PMID:35226663; (L4 larva Ce, in situ reporter) PMID:32814896
- npr-1 (Neuropeptide receptor npr-1): (Nematoda Life Stage, in situ reporter) PMID:11896167
- nsy-7 (Transcription factor nsy-7): (L4 larva Ce, in situ reporter) PMID:32814896
- unc-25 (Glutamate decarboxylase;Glutamate decarboxylase 1): (Nematoda Life Stage, expression assay) PMID:27740909; (Nematoda Life Stage, in situ reporter) PMID:33378642; 2 more
- unc-30 (Homeobox domain-containing protein;Homeobox protein unc-30): (L4 larva Ce, in situ reporter) PMID:32814896
- unc-46 (Lysosome-associated membrane glycoprotein 5): (Nematoda Life Stage, in situ reporter) PMID:27740909; (Nematoda Life Stage, in situ reporter) PMID:33378642
- unc-47 (Vesicular GABA transporter): (Nematoda Life Stage, in situ reporter) PMID:27740909; (Nematoda Life Stage, in situ reporter) PMID:10414952; 1 more
- unc-55 (Nuclear hormone receptor unc-55): (Nematoda Life Stage, in situ reporter) PMID:23376536
- unc-62 (Homeobox protein unc-62): (L4 larva Ce, in situ reporter) PMID:32814896
- zag-1 (Zinc finger E-box-binding homeobox protein zag-1): (L4 larva Ce, in situ reporter) PMID:32814896
